Organism: Canis lupus familiaris
Source: Gene Ontology annotations
Aspect: biological process
Evidence codes: IEA electronic annotation

Genes annotated directly (2):
- KCNQ1 (potassium voltage-gated channel subfamily Q member 1): involved in, IEA
- HIP1R (huntingtin interacting protein 1 related): involved in, IEA

Further genes annotated to more specific terms (3):
PTGER3, SCT, TFF2

GO term: regulation of gastric acid secretion
Any process that modulates the rate frequency or extent of gastric secretion. Gastric secretion is the regulated release of gastric acid (hydrochloric acid) by parietal or oxyntic cells during digestion.
Identifier: GO:0060453
Parent terms: is a regulation of digestive system process; is a regulation of secretion
Regulates: regulates gastric acid secretion
Child terms with annotated genes: negative regulation of gastric acid secretion (3); regulation of gastrin-induced gastric acid secretion (1)
